Fanconi-Bickel syndrome
Drosophila melanogaster, Alliance of Genome Resources disease annotations

A glucose metabolism disease characterized by hepatorenal glycogen accumulation, proximal renal tubular dysfunction, and impaired utilization of glucose and galactose that has material basis in homozygous or compound heterozygous mutations in the SLC2A2 gene on chromosome 3q26.2.

Identifier: DOID:0070562
Synonyms: FBS; glycogenosis, Fanconi type
Parent terms: is a autosomal recessive disease; is a glucose metabolism disease
Evidence codes: IEA electronic annotation

Associated genes (4):
- CG7882 (uncharacterized protein): implicated via orthology, IEA based on SLC2A2 (Hsa)
- sut2 (sugar transporter 2): implicated via orthology, IEA based on SLC2A2 (Hsa)
- sut3 (sugar transporter 3): implicated via orthology, IEA based on SLC2A2 (Hsa)
- sut1 (sugar transporter 1): implicated via orthology, IEA based on SLC2A2 (Hsa)
